Organism: Homo sapiens
Source: miEAA, miRWalk GO mature

microRNAs (10):
hsa-miR-149-5p, hsa-let-7b-5p, hsa-miR-124-3p, hsa-miR-23b-3p, hsa-miR-615-3p, hsa-miR-3679-3p, hsa-miR-92a-3p, hsa-miR-484, hsa-miR-193b-3p, hsa-miR-1226-3p

microRNA set: GO0046540 u4 u6 x u5 tri snrnp complex
